positive regulation of protein localization to actin cortical patch
Homo sapiens, Gene Ontology annotations

Any process that activates or increases the frequency, rate or extent of protein localization to actin cortical patch.

Identifier: GO:1904372
Synonyms: positive regulation of protein localisation to actin cortical patch; up regulation of protein localisation to actin cortical patch; up regulation of protein localization to actin cortical patch; up-regulation of protein localisation to actin cortical patch; up-regulation of protein localization to actin cortical patch; upregulation of protein localisation to actin cortical patch
Parent terms: is a regulation of protein localization to actin cortical patch; is a positive regulation of protein localization to cell cortex
Regulates: positively regulates protein localization to actin cortical patch
Aspect: biological process
Evidence codes: IEA electronic annotation

Genes annotated directly (1):
- PPP1R9B (protein phosphatase 1 regulatory subunit 9B): involved in, IEA
